polysaccharide transport
Arabidopsis thaliana, Gene Ontology annotations

The directed movement of polysaccharides into, out of or within a cell, or between cells, by means of some agent such as a transporter or pore. A polysaccharide is a polymer of many (typically more than 10) monosaccharide residues linked glycosidically.

Identifier: GO:0015774
Parent terms: is a carbohydrate transport; part of polysaccharide localization
Aspect: biological process
Evidence codes: IGI genetic interaction; TAS traceable author statement

Genes annotated directly (3):
- ANNAT2 (annexin 2): acts upstream of or within, TAS PMID:15368128
- AT2G18840 (Integral membrane Yip1 family protein): acts upstream of or within, IGI with AT4G30260 PMID:23832588
- AT4G30260 (Integral membrane Yip1 family protein): acts upstream of or within, IGI with AT2G18840 PMID:23832588
